# Benzalphthalide

Organism: Homo sapiens
Source: Probes & Drugs

Targets (5):
- TRPM8 (transient receptor potential cation channel subfamily M member 8): cellular pActivity 5.04
- KDM4E (lysine demethylase 4E): biochemical pActivity 4.5
- ALDH1A1 (aldehyde dehydrogenase 1 family member A1): biochemical pActivity 4.42
- TRPA1 (transient receptor potential cation channel subfamily A member 1): cellular pActivity 5.53
- HPGD (15-hydroxyprostaglandin dehydrogenase): biochemical pActivity 4.45
